# arrhythmogenic right ventricular dysplasia 5

Organism: Homo sapiens
Source: GenCC gene-disease validity submissions

Genes (1):
- TMEM43 (transmembrane protein 43): moderate (autosomal dominant, Ambry Genetics); definitive (autosomal dominant, ClinGen) PMID:18313022 PMID:21214875; strong (autosomal dominant, Labcorp Genetics (formerly Invitae)) PMID:18313022; definitive (autosomal dominant, G2P) PMID:18313022 PMID:20301310

Identifier: MONDO:0011459
